Organism: Homo sapiens
Source: Rat Genome Database Pathway Ontology annotations
Evidence codes: IEA electronic annotation

Genes annotated directly (2):
- TP53 (tumor protein p53): IEA
- CCNE1 (cyclin E1): IEA

Further genes annotated to more specific terms (131):
CASP8, BID, CCNG1, GADD45G, TP53BP2, CSNK1E, CSNK1D, DAXX, CSNK1G1, POU4F1, BRCA1, MAPK14, SIAH1, CD82, CREBBP, SMYD2, CSNK1G2, TP73, SIRT1, KAT2A, PTEN, CDK2, EI24, UBE2D1, RRM2B,
PMAIP1, NFYC, ZNHIT1, CCND1, SETD7, KAT8, YY1, ETS1, ZNF385A, FAS, PPP1R13L, DYRK2, RPRM, POU4F2, CSNK1A1, CDK4, AKT1, MRE11, CCNB1, APAF1, SFN, BBC3, PPP1R13B, SERPINE1, CDK1,
PTPA, PIN1, KAT5, ATR, CCNB3, RPL23, CASP9, FBXO11, KMT5A, CDKN1A, PRKCD, TP53AIP1, GADD45A, SESN1, TTC5, VDR, USP7, SESN3, TP63, ADGRB1, E4F1, CSE1L, GADD45B, YBX1, SREBF2,
SERPINB5, DDB2, HDAC1, COP1, SESN2, THBS1, CCNA2, TRIM28, RASSF1, RRM2, CCND3, ZNF420, PPP2CA, MDM2, HUWE1, NEDD8, IGF1, GTSE1, ZMAT3, NFYB, PERP, KAT2B, TSC2, TP53I3, RPL11,
RCHY1, CDKN2A, MUC1, CHEK2, CCNE2, CHEK1, GSK3B, CSNK1G3, ATM, PPM1D, CDK6, EP300, CYCS, CASP3, MAPK9, MDM4, PRMT5, RPL5, TNFRSF10B, NFYA, SKP2, CCNB2, BAX, MAPK8, CCNG2,
STEAP3, ABL1, IGFBP3, HIPK2, SHISA5, CCND2

Pathway: p53-dependent G1/S DNA damage checkpoint pathway
The p53-dependent pathway of G1 arrest in response to damaged DNA.
Identifier: PW:0000303
Parent terms: is a G1/S DNA damage checkpoint pathway
Child terms with annotated genes: p53 signaling pathway (133)
